# regulation of chromatin organization

Organism: Gallus gallus
Source: Gene Ontology annotations
Aspect: biological process
Evidence codes: IBA biological aspect of ancestor; IEA electronic annotation

Any process that modulates the frequency, rate or extent of chromatin organization.

Genes annotated directly (1):
- SSRP1 (structure specific recognition protein 1): involved in, IBA; IEA

Genes annotated directly: involved in, IEA (4):
- MLLT3 (MLLT3, super elongation complex subunit)
- SETD5 (SET domain containing 5)
- LSM11 (LSM11, U7 small nuclear RNA associated)
- HNRNPU (heterogeneous nuclear ribonucleoprotein U)

Further genes annotated to more specific terms (10):
CDK2 ERI2 L3MBTL3 ASB7 KDM1A PHF2 KMT2A ERI1 TPR ERI3

Identifier: GO:1902275
Synonyms: regulation of chromatin organisation; regulation of establishment or maintenance of chromatin architecture
Parent terms: is a regulation of cellular component organization
Regulates: regulates chromatin organization
Child terms with annotated genes: regulation of heterochromatin organization (8); negative regulation of chromatin organization (7); positive regulation of chromatin organization (2)
